# EDC4

Organism: Homo sapiens
Source: Harmonizome dataset Pathway Commons Protein-Protein Interactions
Set type: interacting protein
Association: protein-protein associations from low-throughput or high-throughput protein-protein interaction data
Measurement: association by data aggregation

enhancer of mRNA decapping 4.  (NCBI Entrez Gene Database, 23644)

Genes (1195):
ACAD11 CLASP2 XRCC6 SCN1A SRP68 PHB1 LENG9 TUBA4A MAP4 TYMS YLPM1 UBASH3A PURA TFRC PPIA SNRPD3 RMDN3 H2BC18 CTSH SNRNP200 STAG2 CYB5R1 HSPA12A HSPB1 PELP1
H1-5 PRPF6 SNRPE SMC3 H2BC1 RPSA PTCD3 DDOST PLEC PAK4 GOLGB1 SNRPD2 FUBP3 TUBG1 NBN GTF2I LSM4 SOS1 GALK1 PPT1 EEF1D PTPN23 MCM6 PUM1 ANAPC2
PABPC1L ASAP3 RPS10 ABCF1 MDM2 PHGDH RPS2 EXOC2 MSH6 PPIH EPRS1 ITGA4 SYNCRIP SART1 FBXW11 EIF5A PIK3R3 TSG101 DYNLL2 RNF17 CNOT3 SF3A2 UMPS LYPLA2 PDCD10
RPA1 HBS1L SRSF5 DDX6 HSD17B10 EIF2S1 RANGAP1 EIF3D PSMC6 AP2B1 SLC25A5 NAT10 GIMAP5 DDX41 AGO3 RRP12 NSUN2 MYO18A MELK ATXN2L RPS24 MED24 DDX19B DIAPH1 ANAPC5
FTSJ3 MYH9 MED4 HADHA GART THOC6 RPL10 EPB41L5 TIA1 COPA EIF4A1 SSR1 RPS7 CAPNS1 STAT5B PMVK BOLA2 PSMA6 COPB1 PIK3R1 RRBP1 RPL15 RSL1D1 CWC15 AFG2A
SNU13 ANXA7 EIF3L SEH1L BRD2 SEPTIN9 NUP93 CSE1L PPIL1 SREK1 IFRD1 MCM5 PPP2R1A GANAB MED23 PRDX3 PARVA RBM3 ERCC1 RPL11 POLR3E MTREX HSPA9 MRPL43 HNRNPK
RPS16 STAB1 NACA4P HNRNPA1 GSDME FKBP3 MYO1C SF3A1 TOLLIP USP24 CCT3 CBX3 PIP RPA2 BLVRB RUVBL1 TRRAP PSMC2 ATXN10 RFC3 FASN TMOD3 HNRNPU EIF2AK2 NUDT21
FUBP1 FAF1 PFDN2 PRDX1 RBM43 SCAMP3 MYL6 SAR1B GSPT1 H1-10 GSTP1 SF1 RPS28 NACA PRMT5 CGN MYO3B SF3B1 KATNAL2 MRPS22 EIF3A GPS2 ANXA1 DMAP1 YTHDC1
H2BC15 KIF4A CLTC MRPS27 RPLP0 WDR18 INPPL1 PSMC3 HR LGALS1 SMARCB1 CLCF1 RPL7A RPN1 RPS6KB2 USO1 EHMT1 ATP5F1C CAPG PTBP2 ARCN1 PIP4P1 ATP5ME WRNIP1 AGO2
HNRNPA0 DCP1B UBE2S YARS1 FARSB GNB1L FBL RPL30 ASNS USP10 DNM1L GOLGA4 AKR7A2 MED1 CHEK1 PIK3R2 EHD1 S100A8 TPX2 SRP14 PSMA3 SFPQ MDH2 RPS8 TLN1
COPG2 ARFIP1 EIF4A3 IPO9 LMNA PSMD2 H2AC20 BUB3 UCK2 RPS9 BORCS7 CSNK1A1 CHM NMT1 RPF2 GNL2 LARP1 CNOT1 HELLS H3-4 GP1BB PSMD1 DNTTIP1 KRT2 RARS1
MRPS23 DARS1 DIDO1 GTF3C1 NDUFA2 MED12 GTPBP4 RBM14 MCM7 RPS4X IARS1 DECR1 DHX9 LAS1L TBC1D15 KPNA2 TUBB6 SNX3 CLASP1 SNX12 NEFH OXSR1 CNN1 NTPCR RPS18
DOCK8 MAP2K7 ELF2 PRKRA GTPBP1 HBE1 TRMT1L CDC73 RAB10 RFX5 TRIM21 ARL2 DCP1A PPID HNRNPDL DDX21 DCP2 RNF32-DT RFC5 FLG HSPA5 SF3B2 ATP5PD RPL7 ATP5F1D
ADAMTSL4 SRSF2 PPM1D MTHFD1 ARPC2 HDLBP MTA3 CPSF6 PAFAH1B3 GEMIN6 ROCK2 VASP RAP1B EIF4E VDAC1 UBE2M CDK1 PRP4K YWHAZ MACROD1 GCN1 CDKN2AIP LRRC1 INTS6 H2BC3
ETF1 MRPL19 INTS8 KRT16 ESR2 IMMT GNL3 NCOR1 HNRNPAB NONO SRP9 PARP1 PTMS PRMT1 HNRNPM KPNB1 PREPL FLNB HIP1 H2AC14 SRSF1 TUBGCP4 MED14 PRPF3 SCAF8
MCM3 EMD SKP1 SETX NSUN5 SMN2 VPS33B AP2A1 RAC2 EWSR1 SIPA1L2 MRPS31 H2BC26 RFC2 RXRB DOCK5 ADNP SNRPA ACTN1 RFX1 KHDRBS1 ATP5F1B PFKM CWC27 NDC80
RNF130 SPTBN1 EXOC4 NIPBL HSPA1L HMGB2 CDC23 LDHB HNRNPA3 CNBP PSMD12 GOLGA7 ACTR3 RPL27A H2AC4 FBLN1 VAMP8 CAPZA1 LSM3 UBN1 RBM39 NELFB UBASH3B PSMA4 PSMA1
RPS6 PCMT1 RPL36 MTA2 CCNB1 PRPH FERMT1 TOGARAM1 EIF3C FEN1 ANAPC7 BICD1 IGF2R NRG1 DDX5 RPS13 ACTR2 EHD4 STIP1 DDX47 TAGLN2 MYL4 RIF1 BMI1 STOM
NFKB2 INTS1 PRPF8 KANSL1 CDC16 SLC7A6 HSP90AB1 DDX17 EBNA1BP2 CHERP SIRT7 ZC3HC1 DRG1 HSPA1B ENO1 PELO ABCE1 ALYREF PSMB2 RBMX APOE HK2 GULP1 POLR3D ZBTB7C
DDX39B KNL1 IGF2BP2 FLNA EFTUD2 GTF3C4 LAD1 RBM47 H2BC21 TCP1 GIGYF1 RPL23A EPPK1 WDR33 CAD DDX19A NUCLEOLIN PLK1 SSRP1 XPO5 DSP KIF2C ARF5 SNAPC4 COPG1
WDR62 H2AC6 RAPGEF1 KIF21A DDX1 HNRNPCL1 CCL5 THAP1 ABCF3 AP2S1 ANP32B ACSM3 TEX10 EIF6 APRT COPB2 AGFG1 KRT18 ACTC1 RPL24 ARGLU1 RPL4 ECT2 NUF2 SNRPD1
NCAPD2 CIRBP SNRNP40 GNAI3 CUL1 TTBK2 SMARCAD1 SNRNP70 CCT7 BAG2 RPS5 RAB35 PPFIA1 BYSL HTATSF1 PRKDC RPS15A KRT1 GSN RPLP1 PES1 YEATS4 FERMT3 DDX18 MOV10
SMARCD1 RTCB ERLIN1 ELAVL1 SRSF9 TARS1 PRDX4 EIF4A2 SUMO1 TXN E2F7 TAF15 AIMP2 KIF11 SHC1 PRCC PIN1 CNOT12 HBZ ZNF346 H2BC9 UPF2 GIT2 DNAJC7 SENP3
TRIM28 MED27 PCBP1 BID PSMB6 NOC3L CHMP2A IQGAP1 ANXA2 RTN4 H2BC5 TRAP1 RPS20 H2AC12 ERCC6L LRWD1 LONP1 DYNC1LI1 SPTAN1 MEX3D SERPINB12 GAPDH RPL32 ALDOA CAPZB
PKM EEF1B2 NOP53 PDCD6 TUBB4B GATAD2A SRM CNOT10 PKN2 RAD18 RPS27L PSMC5 MED13 ESD VARS1 H4C6 EIF2D ACO2 CDC20 TNFAIP2 NUP205 KRT6A CLINT1 ATP5PF CAPRIN1
CAPN1 PCNT VCP RPL17 GTF3C5 MATR3 PSMA5 CHCHD3 H2AC13 HIRA H2BC13 TOP1 SMC4 HDAC2 DLGAP4 SND1 PRDX2 ILF3 PSMD9 PFKP RPL28 BRD7 H1-4 CPSF3 SOS2
TUBA1C RPL18 EIF3B PYCR1 YBX1 BUB1 ITSN2 SRSF4 RPA3 EIF2B4 ACP1 RPL14 HNRNPH3 NUP155 PIK3R4 PDS5A FARSA U2SURP PROSER2 RPL23 ARHGEF1 BCLAF1 CCT4 EXOC7 PNN
TUFM H2BC7 SUPT16H EEF1A1 TMPO HNRNPA1L2 H2BC12 RPS21 PKP3 LSM1 SART3 SNRPA1 NCBP1 RACK1 ELP1 CDK3 RBM17 VCL SFI1 NAPA CLTA PPP1CC ATAD3A RBM7 NOP56
TOP2A STMN1 LRRC40 PTPN11 KRT9 STAU1 RUVBL2 POLR1C ANKHD1 EIF5B SSUH2 PSMD3 SPRR1B SERBP1 H2AC25 H1-2 TUBGCP3 YES1 CLIC1 AP1B1 MED17 UBAP2L TNPO1 MARK2 CDC27
CCT5 NUP214 GNAS SDHB WDR36 GLRX3 DYNC1LI2 SRSF6 EEF1A2 UBA5 SUGT1 GNB3 TRIP13 BORCS5 CBL HNRNPH1 SRI RBM45 SYNGAP1 IPO5 RPL31 ARID1A MRPS15 HNRNPR ATAD3B
QKI UPF1 PRRC2C HDAC1 RBM10 CCT8 ACAT1 LRRC59 ITGA5 EIF2B2 HAUS7 CD2AP DNMT1 SMC2 SSB NAA15 LYPLA1 NCAPH TIAL1 TRIM24 TCERG1 TUBGCP2 FLNC MARS1 NIBAN2
TANC2 CTNNB1 KRT10 DNM2 MDN1 BRD4 PI4KA LSM6 SCRIB KRT8 RACGAP1 KRT19 MSH2 DDX50 CDK9 SMARCC2 GFAP MAPK1 MRPS2 PABPC4 NDUFS3 H2BC12L MAGEE2 CASS4 RPS11
MAP7 EIF2B3 ALDH18A1 YWHAG MRTO4 NQO1 LRPPRC RPS26 NDUFS1 NAA38 FSCN1 DIMT1 H2BC17 HBA2 RPS19 PSMC4 RPS23 HBG1 MAD1L1 PDHA1 XRN2 PFN1 SEPTIN7 TARBP2 EIF4H
SGF29 G3BP1 GOLGA3 PICALM PSMD11 MYBBP1A ENAH EPB41L3 ANLN MSN NUDC ORC3 PABPC5 FUS PRDX6 DYNC1H1 YWHAB EPS15L1 ATP5PO MYLK2 EEF2 TPR PSMD13 CCDC124 PDCD6IP
CEP57 MYO15B HSPA6 HADHB KDM1A MACROH2A1 HSPA8 RPL35 UBL4A MRPS5 IST1 ANKRD17 EPS15 SYK ARPC4 RPS27 NPM1 NUP107 PPA1 BRD8 HIP1R RALY ANXA11 CDC5L DDX3X
PPP1CA NCAPD3 BAZ1A ETV6 CHD4 SCAP SF3B3 BLOC1S1 RCC2 YWHAE H2AJ EXOSC10 SMCHD1 HIC2 DHX30 TUBA1A DAZAP1 NRIP1 CSTF3 RPS25 TFAM DCTN2 MAPRE1 PRPF31 CPSF7
RBBP4 RBM25 HSP90AA1 USP39 SNW1 ACTL6A AURKB MVP VCAM1 RPL10A PPP1CB STK24 AHNAK MYH10 FHOD1 CRK CCAR1 MCM4 CTNND1 PPM1A MAP2K4 DDX42 RANBP2 RNF213 RPL5
NUP210 FANCI CHP1 TCOF1 INTS3 SNRPF RPS4Y1 FAM120A GSTK1 BTAF1 ACTR1A NSF DICER1 HBG2 RPL3L HNRNPC RPS6KA4 HNRNPH2 PCM1 ERAL1 C1QBP MAP4K5 RBM4 H2AC19 MRPS21
UBL5 RPS14 GMPS RPL18A ICAM2 IGF2BP1 VIM RBMXL2 DDB1 RPS3A HMGA1 SLIRP IPO7 ANAPC1 KHSRP MACF1 VPS36 PTGES3 UBE2N ACTN3 CPSF2 RPS3 IGF2BP3 XRCC5 SCYL2
U2AF2 PFKL TLN2 CCT2 H2AC7 PCBP2 SDCBP ACTB MCM2 KCTD17 HLTF KIDINS220 CHD1L PNP SMC1A CTNNA1 UBC MED12L GRB2 MBNL1 RAVER1 PTBP1 CRKL HUWE1 CPT1A
RPL29 DHX16 RPL19 VPS51 TUBB CCT6A RPL38 NBPF8 HNRNPA2B1 SMTN TBL1XR1 LDHA VPS33A CHD8 CACYBP SHROOM3 HSP90B1 GEMIN4 AKAP8 RPL12 MRPS9 ATG2A UNC45A RANBP1 HCFC2
EIF4G1 TARDBP RFC4 FANCD2 PHF5A RPL36AL SIN3A EIF3E EIF3K SEC31A AGO1 UCHL5 LMO7 ZYX CTTN IGHG1 EIF4G2 HNRNPD PDLIM7 SEC61B LIMS1 EPS8L2 TWF1 EIF3I PSMC1
PLRG1 MRPL45 RAN MIDEAS TOMM34 NF1 EEF1E1 MRPL44 SNX2 RPL13 COPS5 SYMPK SRSF7 RBBP5 CKAP5 H2BC11 PHB2 PSTPIP2 MRE11 VDAC2 TTC9C RAD50 PRPF19 LSM7 RAB5C
HSPD1 CTSD AK2 AKAP9 SMARCE1 CCNA2 LMNB1 HEATR4 MIB2 MPP2 FKBP4 LSM2 CFL1 S100A7 ESYT1 AP2M1 DNAJA1 FIP1L1 PATL1 GTF3C2 VTA1 RBBP7 DHX15 ZNF638 RPL6
SRP72 SLC2A1 WWOX HCFC1 LGR4 MEMO1 GTF2B SEC23A PGAM5 HNRNPL PARVB PBRM1 STON2 SF3A3 LSM5 HSPE1 ASB2 EXOC5 THRAP3 YTHDF2 SEC24C CCDC106 RCOR1 ESR1 SRRM1
NACC1 STAU2 COASY XRN1 DEPDC7 TAF5L PTBP3 LYAR CSNK2B PSMB1 H2BC14 ILF2 SDHA MED16 TRUB1 QARS EIF2S3 DTYMK DYNLL1 NCOA3 KRI1 CARD10 ITGB1 PABPC1 ANKFY1
SMARCA4 LARS1 SMARCC1 RPL8 EIF3G SRP54 BAZ1B CERS2 ABL2 ZFP36 SMARCA5 CBLB VPS35 BZW1 STAT3 ATP5PB U2AF1 UTP18 DDX39A POLD1 RPL26 ITPK1 RTN3 TTLL12 FMR1
NOP2 ARHGEF2 BCAS2 ORC2 PABPC3 BUB1B HNRNPF SPEN RPL13AP3 MIF PSMA7 HEATR1 DBN1 RPL22 HP1BP3 PSME3 ANXA5 HMGB1 EDC3 CHMP4B

Link: http://www.ncbi.nlm.nih.gov/gene/23644
